Organism: Drosophila melanogaster
Source: Alliance of Genome Resources disease annotations
Evidence codes: IEA electronic annotation

Associated genes (3):
- TER94 (Transitional endoplasmic reticulum 94): implicated via orthology, IEA based on VCP (Hsa)
- key (kenny): implicated via orthology, IEA based on OPTN (Hsa)
- ref(2)P (refractory to sigma P): implicated via orthology, IEA based on SQSTM1 (Hsa), Sqstm1 (Mmu), sqstm1 (Dre)

Further genes annotated to more specific terms (8):
AnxB11 Hrb87F Hrb98DE msi Rbp6 Rpt6 Rpt6R sqd

Disease: Paget disease of bone
A bone formation disease that has material basis in hyperactive osteoclast which results in abnormal osteoblast bone formation located in skull, located in pelvis, located in vertebral column, located in set of limbs.
Identifier: DOID:5408
Synonyms: osseous Paget's disease; osteitis deformans; Paget's bone disease; Paget's disease of bone; Paget disease, bone; Paget disease of bone, familial
Parent terms: is a hyperostosis
Child terms with annotated genes: inclusion body myopathy with Paget disease of bone and frontotemporal dementia (9); Paget disease of bone 3 (1)
